# positive regulation of G2/MI transition of meiotic cell cycle

Organism: Dictyostelium discoideum
Source: Gene Ontology annotations
Aspect: biological process
Evidence codes: IBA biological aspect of ancestor

Any signaling pathway that activates or increases the activity of a cell cycle cyclin-dependent protein kinase to modulate the switch from G2 phase to MI phase of the meiotic cell cycle.

Genes annotated directly (1):
- cdc25 (rhodanese-like domain-containing protein): involved in, IBA

Identifier: GO:0110032
Parent terms: is a regulation of G2/MI transition of meiotic cell cycle; is a positive regulation of meiotic cell cycle phase transition; is a positive regulation of cell cycle G2/M phase transition
Regulates: positively regulates G2/MI transition of meiotic cell cycle
